Organism: Mus musculus (genes given as human orthologs)
Source: Harmonizome dataset MPO Gene-Phenotype Associations
Set type: phenotype
Association: gene-phenotype associations from phenotyping studies of knockout mice
Measurement: association by various assays depending on phenotype

Genes (44):
- KCNJ11 (potassium inwardly rectifying channel subfamily J member 11)
- CACNA1B (calcium voltage-gated channel subunit alpha1 B)
- LRP8 (LDL receptor related protein 8)
- HOMER1 (homer scaffold protein 1)
- APOE (apolipoprotein E)
- DGKB (diacylglycerol kinase beta)
- SHANK3 (SH3 and multiple ankyrin repeat domains 3)
- KCNH3 (potassium voltage-gated channel subfamily H member 3)
- LEPR (leptin receptor)
- CYP19A1 (cytochrome P450 family 19 subfamily A member 1)
- GABBR2 (gamma-aminobutyric acid type B receptor subunit 2)
- APOD (apolipoprotein D)
- AVPR1A (arginine vasopressin receptor 1A)
- GABRA1 (gamma-aminobutyric acid type A receptor subunit alpha1)
- SHANK1 (SH3 and multiple ankyrin repeat domains 1)
- CAMK2A (calcium/calmodulin dependent protein kinase II alpha)
- HPRT1 (hypoxanthine phosphoribosyltransferase 1)
- IDUA (alpha-L-iduronidase)
- CCL3L3 (C-C motif chemokine ligand 3 like 3)
- SRR (serine racemase)
- LRRC7 (leucine rich repeat containing 7)
- CARF (calcium responsive transcription factor)
- TLR3 (toll like receptor 3)
- GRIA1 (glutamate ionotropic receptor AMPA type subunit 1)
- TNF (tumor necrosis factor)
- GSK3B (glycogen synthase kinase 3 beta)
- SP4 (Sp4 transcription factor)
- CADPS2 (calcium dependent secretion activator 2)
- GABRG2 (gamma-aminobutyric acid type A receptor subunit gamma2)
- GRIA4 (glutamate ionotropic receptor AMPA type subunit 4)
- CPEB3 (cytoplasmic polyadenylation element binding protein 3)
- RASGRF1 (Ras protein specific guanine nucleotide releasing factor 1)
- BACE1 (beta-secretase 1)
- EIF2AK4 (eukaryotic translation initiation factor 2 alpha kinase 4)
- LDLR (low density lipoprotein receptor)
- CCR5 (C-C motif chemokine receptor 5)
- NTAN1 (N-terminal asparagine amidase)
- CTNNB1 (catenin beta 1)
- APP (amyloid beta precursor protein)
- OTC (ornithine transcarbamylase)
- KSR1 (kinase suppressor of ras 1)
- ASIC1 (acid sensing ion channel subunit 1)
- MTERF2 (mitochondrial transcription termination factor 2)
- CPLX2 (complexin 2)

Set: abnormal spatial reference memory
anomaly in the ability to recall spatial location information from previous encounters or training sessions in order to navigate or perform other behavior using such location cues (Mammalian Phenotype Ontology, MP_0008414)
Link: http://www.informatics.jax.org/searches/Phat.cgi?id=MP:0008414
